# hsa-miR-675-5p

Organism: Homo sapiens
Source: DIANA-TarBase v9

Targets supported by Luciferase Reporter Assay, Microarrays, qPCR (1):
MITF

Targets supported by Luciferase Reporter Assay, Western Blot, qPCR (1):
- RUNX1 (RUNX family transcription factor 1)

Targets supported by Microarrays (46):
- ANXA11 (annexin A11)
- CALD1 (caldesmon 1)
- CATSPER2 (cation channel sperm associated 2)
- CCBE1 (collagen and calcium binding EGF domains 1)
- CDK11B (cyclin dependent kinase 11B)
- CREB1 (cAMP responsive element binding protein 1)
- DDX51 (DEAD-box helicase 51)
- EID2B (EP300 interacting inhibitor of differentiation 2B)
- ERAP2 (endoplasmic reticulum aminopeptidase 2)
- ERC1 (ELKS/RAB6-interacting/CAST family member 1)
- FAM3C (FAM3 metabolism regulating signaling molecule C)
- FCAR (Fc alpha receptor)
- FKBP14 (FKBP prolyl isomerase 14)
- FNDC3B (fibronectin type III domain containing 3B)
- GNG5 (G protein subunit gamma 5)
- GRIPAP1 (GRIP1 associated protein 1)
- IFNGR1 (interferon gamma receptor 1)
- ITGA6 (integrin subunit alpha 6)
- JAM3 (junctional adhesion molecule 3)
- LMOD3 (leiomodin 3)
- LRRFIP1 (LRR binding FLII interacting protein 1)
- MAGT1 (magnesium transporter 1)
- MTMR9 (myotubularin related protein 9)
- NAV2 (neuron navigator 2)
- NBPF9 (NBPF member 9)
- NLRP8 (NLR family pyrin domain containing 8)
- PLIN5 (perilipin 5)
- PPFIBP1 (PPFIB scaffold protein 1)
- QRFPR (pyroglutamylated RFamide peptide receptor)
- RAB13 (RAB13, member RAS oncogene family)
- RAB27A (RAB27A, member RAS oncogene family)
- RSC1A1
- SEMA3E (semaphorin 3E)
- SERPINF1 (serpin family F member 1)
- SHROOM4 (shroom family member 4)
- SLC25A51 (solute carrier family 25 member 51)
- SLC35E1 (solute carrier family 35 member E1)
- SLC44A1 (solute carrier family 44 member 1)
- SLC71A3P (solute carrier family 71 member 3, pseudogene)
- STK39 (serine/threonine kinase 39)
- TAOK1 (TAO kinase 1)
- TDP1 (tyrosyl-DNA phosphodiesterase 1)
- TMEM17 (transmembrane protein 17)
- TMEM44 (transmembrane protein 44)
- WASF1 (WASP family member 1)
- XTBD1 (XRN2 binding domain containing 1)

Targets supported by PAR-CLIP (96):
- ACTR3B (actin related protein 3B)
- ACVR2B (activin A receptor type 2B)
- ADGRG2 (adhesion G protein-coupled receptor G2)
- AGO1 (argonaute RISC component 1)
- AMN (amnion associated transmembrane protein)
- ANKRD11 (ankyrin repeat domain 11)
- AP3S2 (adaptor related protein complex 3 subunit sigma 2)
- ARID3A (AT-rich interaction domain 3A)
- ARMCX2 (armadillo repeat containing X-linked 2)
- ATG101 (autophagy related 101)
- ATP5F1B (ATP synthase F1 subunit beta)
- ATP5F1C (ATP synthase F1 subunit gamma)
- ATP5PD (ATP synthase peripheral stalk subunit d)
- ATP6V0E1 (ATPase H+ transporting V0 subunit e1)
- BCCIP (BRCA2 and CDKN1A interacting protein)
- BIRC6 (baculoviral IAP repeat containing 6)
- C1GALT1C1L (C1GALT1 specific chaperone 1 like)
- CACNA2D3 (calcium voltage-gated channel auxiliary subunit alpha2delta 3)
- CAND1 (cullin associated and neddylation dissociated 1)
- CDCA3 (cell division cycle associated 3)
- CELF1 (CUGBP Elav-like family member 1)
- CGGBP1 (CGG triplet repeat binding protein 1)
- CLIP1 (CAP-Gly domain containing linker protein 1)
- COXFA4 (cytochrome c oxidase associated subunit FA4)
- CPEB2 (cytoplasmic polyadenylation element binding protein 2)
- DAPK3 (death associated protein kinase 3)
- DCAF8 (DDB1 and CUL4 associated factor 8)
- DDIT4 (DNA damage inducible transcript 4)
- DDX6 (DEAD-box helicase 6)
- EMG1 (EMG1 N1-specific pseudouridine methyltransferase)
- EVL (Enah/Vasp-like)
- FOXC1 (forkhead box C1)
- GAS1 (growth arrest specific 1)
- GNAS (GNAS complex locus)
- GTF2A1 (general transcription factor IIA subunit 1)
- H4C13 (H4 clustered histone 13)
- H4C8 (H4 clustered histone 8)
- HNRNPA1 (heterogeneous nuclear ribonucleoprotein A1)
- HNRNPUL1 (heterogeneous nuclear ribonucleoprotein U like 1)
- IER5 (immediate early response 5)
- ILF3 (interleukin enhancer binding factor 3)
- KANSL1 (KAT8 regulatory NSL complex subunit 1)
- KDELR1 (KDEL endoplasmic reticulum protein retention receptor 1)
- KDM6B (lysine demethylase 6B)
- KHSRP (KH-type splicing regulatory protein)
- KLHL17 (kelch like family member 17)
- LARS2 (leucyl-tRNA synthetase 2, mitochondrial)
- MAP3K7 (mitogen-activated protein kinase kinase kinase 7)
- MT-CYB (mitochondrially encoded cytochrome b)
- MYC (MYC proto-oncogene, bHLH transcription factor)
- NOL4L (nucleolar protein 4 like)
- NOP56 (NOP56 ribonucleoprotein)
- NUCKS1 (nuclear casein kinase and cyclin dependent kinase substrate 1)
- PAICS (phosphoribosylaminoimidazole carboxylase and phosphoribosylaminoimidazolesuccinocarboxamide synthase)
- PATL1 (PAT1 homolog 1, processing body mRNA decay factor)
- PDE4D (phosphodiesterase 4D)
- PHF13 (PHD finger protein 13)
- PHF19 (PHD finger protein 19)
- PI4KB (phosphatidylinositol 4-kinase beta)
- PRKAR1A (protein kinase cAMP-dependent type I regulatory subunit alpha)
- PROSER3 (proline and serine rich 3)
- PRPF8 (pre-mRNA processing factor 8)
- RAB9B (RAB9B, member RAS oncogene family)
- RAD23B (RAD23 nucleotide excision repair protein B)
- RFX7 (regulatory factor X7)
- RNF103 (ring finger protein 103)
- RPAP1 (RNA polymerase II associated protein 1)
- RPS4X (ribosomal protein S4 X-linked)
- RSPRY1 (ring finger and SPRY domain containing 1)
- SBNO2 (strawberry notch homolog 2)
- SDHB (succinate dehydrogenase complex iron sulfur subunit B)
- SEC22C (SEC22 homolog C, vesicle trafficking protein)
- SEC63 (SEC63 protein translocation regulator)
- SESN1 (sestrin 1)
- SESN2 (sestrin 2)
- SNF8 (SNF8 subunit of ESCRT-II)
- SNRPA (small nuclear ribonucleoprotein polypeptide A)
- SRCIN1 (SRC kinase signaling inhibitor 1)
- SUN2 (Sad1 and UNC84 domain containing 2)
- TASOR2 (transcription activation suppressor family member 2)
- TCF7L2 (transcription factor 7 like 2)
- TMED5 (transmembrane p24 trafficking protein 5)
- TMEM97 (transmembrane protein 97)
- UBB (ubiquitin B)
- UBE2E1 (ubiquitin conjugating enzyme E2 E1)
- UBE2G1 (ubiquitin conjugating enzyme E2 G1)
- UBE2S (ubiquitin conjugating enzyme E2 S)
- UBN2 (ubinuclein 2)
- UGCG (UDP-glucose ceramide glucosyltransferase)
- UTP23 (UTP23 small subunit processome component)
- XPO1 (exportin 1)
- YWHAE (tyrosine 3-monooxygenase/tryptophan 5-monooxygenase activation protein epsilon)
- ZBTB7B (zinc finger and BTB domain containing 7B)
- ZEB2 (zinc finger E-box binding homeobox 2)
- ZMYM1 (zinc finger MYM-type containing 1)
- ZNF557 (zinc finger protein 557)

Targets supported by Western Blot (8):
ZIC3 TYRP1 NOMO1 CREBBP NFKB1 MAP2K1 TYR DCT
